# ADP phosphatase activity

Organism: Candida dubliniensis CD36
Source: Gene Ontology annotations
Aspect: molecular function
Evidence codes: IEA electronic annotation

Catalysis of the reaction: ADP + H2O = AMP + phosphate + H+.

Genes annotated directly (2):
- CD36_45750 (apyrase): enables, IEA
- GDA1 (guanosine diphosphatase): enables, IEA

Identifier: GO:0043262
Synonyms: adenosine-diphosphatase activity
Parent terms: is a nucleoside diphosphate phosphatase activity
